PMC8511192-43141 2021 235 MOESM1 ESM.docx-0-Table S1 Presents The 101 Overlapped DEGs ODEG 100 Up-Regulated And 1 Down-Regulated The Gene 4
Homo sapiens, Enrichr library Rummagene signatures

Study: PMC8511192
Set type: gene sets mined from supplementary tables of open-access papers
Resource: https://rummagene.com/

Labelled up (69):
UGDH, CYP2A13, IL10, CYP2A7, PABPN1L, TREML2, LILRA3, HK3, LILRA2, IFI27, MUC1, CD2, SFTPB, FCGR2C, LILRA4, IFI27L1, LILRA1, SLC7A3, NCF1C, PTK2, SLC11A2, CFB, ITGAM, MX1, TREM1,
CD68, HCK, CFP, OLFM4, CHCHD2, ADGRE1, GPSM3, VNN1, CD48, SNX10, CCR1, CYP2A6, NCF2, KPNA4, LBP, IL1B, MMP3, SFTPC, LILRB2, CHCHD2P9, NCF1B, ACADVL, IFI27L2, CTSC, NCF1,
FCGR2B, SCO2, IL18, PTTG1IP, IGSF6, RUBCNL, FCGR2A, LILRB1, MX2, SLC11A1, TGM3, NFATC2, GPR84, CHIT1, LILRB5, ARL11, NFE2, LILRA6, PRSS22
